Organism: Homo sapiens
Source: miEAA, NPInter mature

microRNAs (12):
- hsa-miR-374a-3p
- hsa-miR-485-3p
- hsa-miR-2113
- hsa-miR-655-3p
- hsa-miR-191-3p
- hsa-miR-154-3p
- hsa-miR-1180-3p
- hsa-miR-93-3p
- hsa-miR-15b-5p
- hsa-miR-374b-3p
- hsa-miR-362-3p
- hsa-miR-744-3p

microRNA set: ZCCHC14
